# bounding membrane of organelle

Organism: Homo sapiens
Source: Harmonizome dataset COMPARTMENTS Text-mining Protein Localization Evidence Scores
Set type: cellular component
Association: protein-cellular component associations from automated text-mining of biomedical literature
Measurement: association by text-mining

The lipid bilayer that forms the outer-most layer of an organelle. (Gene Ontology, GO_0098588)

Genes (1640):
DNAH8, MYO1G, ARF1, AKAP13, ARHGAP45, MGAM, KRT38, HLA-A, NSF, LAMP1, ATP12A, ATP4A, HSPA4, DECR1, KRT37, KRT36, RAB1B, ARF3, SEC13, HAS1, CDKN2A, SLC25A17, HSPA8, RAB3A, TGOLN2,
CALM3, CALM2, CALM1, RAP2B, UGT2B17, SAR1A, ACP3, HLA-C, COPE, TF, CD63, SEC24B, ARF4, CAT, PEX14, GOLPH3, PGRMC1, LAMP2, SAMM50, AP2B1, EEA1, ATP11A, PIK3C3, NLRX1, ANXA4,
SNAP91, VAMP3, COPB2, PEX11B, TFRC, SLC11A1, A2M, LMAN1, ADORA3, ARHGAP23, AP1M2, STX17, M6PR, ARHGAP20, EPS15, CTSD, ARHGAP25, ARHGAP12, ARHGAP19, PLA2G1B, PLD1, A4GALT, ANXA7, SEC24D, GP2,
HLA-B, ARHGAP22, PEX19, ARHGAP9, CYTH1, RAB3D, ARFGAP2, CORO7, SRGAP1, PEX16, RAB1A, CD4, SEH1L, MTOR, SEC24C, ARF6, ARHGAP6, SEC61A1, HSP90AA1, SPAM1, SLC11A2, ARHGAP26, AP1G1, STON2, GMIP,
RAB15, RCAN1, CTSB, CYB5A, RABEP1, VAPA, ALB, INS, KDELR1, USE1, COPA, CHN1, ARHGAP27, ST8SIA5, ABCA7, PEX3, ARF5, ARFIP1, SRGAP3, AP2M1, ARHGAP21, ARHGAP15, SYP, ERVW-1, ARHGAP24,
ARHGAP17, IGLV1-50, PEX13, PEX5, ARHGAP5, IGF2R, IRGM, ARFGAP3, RHOU, RPH3A, MDH1, NUP85, RHO, GLB1, YKT6, ULK1, TBC1D14, ARHGAP4, RAB2A, WIPI1, HAL, HAO1, PIK3R1, ABCA3, HAO2,
PIK3R2, ATP6AP1, COPB1, DNAJC6, CANX, ATG5, VAMP2, ZFYVE1, MAFG, ATG16L1, AMPH, MDH2, HBA1, TMED10, NUP107, HBA2, TRIP11, AP3B2, AP1B1, CST3, VAMP8, TRAC, ARHGAP10, ATG3, GUSB,
MIDN, MAN2A1, PXMP4, CALCOCO2, BAX, SYT1, BECN1, RAB27A, SYN1, STARD8, COPG2, CHN2, COPZ2, MCOLN1, NPC1, NT5E, ASAP1, CASQ1, CASQ2, SRC, ABCD1, FTH1, PRB3, ATG12, SUPT20H,
SNAP23, ATP6V0A1, GSTA2, FURIN, RAB3C, KIF13A, ATG4B, UTY, RAB5A, BATF2, DBH, TRDN, RILP, NBR1, GSTA3, ITGA2, FTL, GSTA4, GSTA1, CALR, ABCD3, RRAGC, VTI1B, TSPAN7, GFER,
GABARAP, ACR, ST8SIA6, ABCD2, CHMP3, TIMM23, PI3, GRIP1, ST6GAL1, TMED2, COPZ1, TFAP2A, CSTA, SLC2A8, HIP1, RACGAP1, SYNRG, GSTM1, ANXA2, TFEB, SLC35F1, KRT32, CD164, AP1AR, VPS41,
SEC62, MAP4, STPG1, NAV2, SCNN1G, SRP54, SYNPR, KRT35, SYTL1, WIPI2, ARHGAP18, SLC2A12, RB1CC1, ASPH, ACBD5, STX6, VPS4A, PPA1, DNM1L, GAK, ENTPD4, UBE2G1, ALPP, SCARB2, BET1,
STX18, SNX33, ACP2, ALPG, ALPL, KCNK3, SQSTM1, SLC18A2, VMP1, MFF, ATG14, EPN1, PEX26, PEX10, UBE2G2, SBF2, ATP8A1, ARL2, VAMP1, PIK3R4, SIGLEC7, CD46, PLIN3, SCYL1, SSR2,
DHX9, CPLX2, ATG7, PEX1, AAK1, CTSS, FIG4, ENGASE, PEX6, CTSL, GCNT1, SYT2, LAMTOR3, MAP2, ESX1, SEC31B, ALDH3A2, MAPT, SEC24A, ARCN1, CDC42, SCP2, SOD2, GUCY2C, NUP133,
SLC9B2, NAPA, AGAP1, PRDM11, NPR1, PEX2, VPS18, NAPG, PLN, HM13, SEC23A, GET3, VPS8, GNPAT, P4HB, GPR15, CDC16, MAP1LC3C, SEC63, ATG4A, UBE2H, SNX1, ACRV1, ADAR, GSR,
RBKS, LAMTOR4, CASP3, CHCHD4, LAMTOR2, LMAN2, MAP1LC3B, GOLGA4, NCDN, SLC17A5, PRF1, RGS19, PGAM5, GOSR2, SRPRA, PI4KA, ABCB9, ARFRP1, ADORA2B, STAM, ZP2, GAB2, MAFF, SNX9, ZP3,
DENND1A, MPO, LAMTOR1, SCFD1, SYCN, RAB5B, MIA2, DNAJA2, SELP, AQP1, ZNRF2, INSR, DERL1, SLC30A3, CTNS, RPN1, PEX12, CSN1S1, VAMP7, VPS39, PACSIN3, CHGA, GGA1, BCL2A1, GCM2,
VWF, RYR1, TOMM40, MPV17L, RAB10, ABCB11, LYST, A1BG, AZIN1, RAB12, OSBP, ZNRF1, PRKD1, TIMM17A, SLC35A2, CAPN8, KCNK9, MSH6, LDLRAP1, DHX36, TSG101, PDCD6IP, DPAGT1, CERT1, GABARAPL2,
CLN3, SLC6A4, MGAT4C, STX4, HGSNAT, COPG1, SPACA1, AZU1, MOCS2, CDK20, RCVRN, NPC2, CASP8, TYR, SDF4, VPS16, ADCY2, TIMM22, CD207, UMOD, LAMTOR5, SLC25A1, GIPC1, EFNA5, MGST1,
RAB8A, DNAJC5, ADM, CTSH, STT3A, ELOVL1, PDE4C, APOL1, TMEM192, SNAPIN, DRD3, PYGB, IRS1, PYGL, VPS33B, MBOAT2, PYGM, CERS2, MAP1LC3A, SV2A, CTPS1, DCTN1, STARD3NL, GOLIM4, TAPBP,
RAB3B, UVRAG, PLA2G5, NECAP1, DAO, ACE, SSX2IP, PCK2, SYNJ1, SYPL1, RPN2, PCK1, CYP51A1, HGS, SLC32A1, SSR1, DAB2, DHFR, AP1M1, WDR36, CEL, SNAP25, C19orf48P, RAC2, COL18A1,
CYB5R3, ZPBP, AP3B1, GOLGA5, NUP37, GAB3, ARAP1, HELB, VPS45, STXBP1, SEC16B, RHEB, TXNDC17, GOLGA3, DNM1, CHMP2B, SYN3, HSD3B1, KLC2, VTA1, TP53, UGP2, MTTP, LY9, ANXA1,
SH3GLB1, HSPA1B, HOOK3, CPE, GGA3, CDK13, ST8SIA4, SLC6A1, PROC, IRS2, FLNB, DDX56, ULBP2, SOS1, SYVN1, RTN1, TRAM1, PEX5L, VDAC2, SCG3, G6PC1, ATP6V1G1, GRB2, PSEN1, ZFYVE26,
SLC27A2, MYO5B, RDH5, ARHGAP1, TBC1D10B, MIA3, KRT75, TOM1, AP2S1, RAB33B, BCAP31, GYPC, AHRR, FRS2, PRKN, MTMR2, PLD2, PDGFB, SERPINE2, PIP5K1C, SHC3, CCK, BOLL, GBA1, PNLIP,
TBC1D5, DDOST, LMBRD1, VDAC1, GUCY2D, MAF, AKT1, RAP1A, ACOT12, CHMP4A, SEC16A, GOLGA2, CD59, TP53INP2, SNX2, ATP6V0E1, ST6GAL2, CASP9, TSPO, KRT31, GRK4, SIDT2, TPPP, IRS4, MNT,
STX3, TMEM190, GSTM2, SMPD1, PLEK, ARFIP2, TOMM5, PRDX5, VPS35, CALCRL, SCAMP3, ADRB2, SVIP, CREB3L4, AACS, RAB27B, SNX16, GZMK, CHMP4B, SCAP, IDH2, CPD, TOMM20, PFKM, MFSD8,
SPACA4, STARD3, SMR3B, ANXA3, KRAS, CORO1A, IZUMO1, ZAN, RAMP2, SLC48A1, HSPD1, S100A10, GLMP, SRPX, RBBP7, MYO18A, FAM220A, FYCO1, PACS2, CACNA1S, RACK1, HMGA2, NDUFAB1, KLB, MTBP,
ZG16B, MAN2B1, SLC18A3, FUT3, UBE2D2, CLINT1, DBN1, TIMM44, ITPR3, IGSF9, CPNE1, AQP6, SPCS3, ABAT, TPCN1, STX1A, ZFPL1, CD55, CHMP6, VCP, HK1, MPV17, ACOT7, LALBA, STX7,
AMFR, RRAGB, EDEM1, PSMD8, PDE1A, COX4I1, SYN2, RAB11FIP1, DNAJB12, HYAL4, SREBF2, TEKT3, LBR, DNAJB14, CYP21A2, ABCD4, ZBTB25, VPS28, ANXA11, DAD1, VPS29, COG7, SEC31A, TTC4, ITPR1,
PKLR, PLCB1, PTPN11, ACOX1, TPRG1L, FIS1, DET1, NMT1, ZPBP2, ATF6, FGR, ERP29, SH3GL2, APPL1, VPS36, B3GAT2, LTF, HSPA5, DPEP3, NEDD4, APOB, RAB32, DPEP2, CFTR, OCIAD1,
PITPNB, ATP2A1, GAD2, LHFPL5, MAOB, SYS1, BCL2L1, DBNL, ASAH1, CHMP5, VPS25, HEXD, RAB34, PCSK2, RYR3, SNX3, CYP2E1, ARSA, AP1S1, ATP13A2, DHRS7C, GLA, CHMP2A, BBS2, MFN2,
LONP2, ABCA12, SLC38A2, EGFR, CKAP4, C4BPA, NSG1, ZNF77, SYK, ITGAM, MAOA, EXOC6, COG3, PFN4, SUN1, VDAC3, CELSR3, SERP1, PREB, KRTCAP2, GAPVD1, MAN1B1, DNAJB6, STX1B, FGF20,
VPS4B, ENTPD1, GPX5, CHRDL1, CISD1, LPO, RIPK4, TMEM106B, PAM16, TEX101, SPINK2, TYRP1, STX12, GPX4, GAPDH, GPR143, GALNT3, GCNT4, FLOT1, MYO1E, TRAM2, NAGA, PFN2, EGOT, RFK,
SPRY4, TSPAN16, WDR83, ATP2A2, TBC1D10A, CTSG, MYO1C, SHC1, CYP11B2, POU2F3, VIPR2, TPK1, GPX1, MARCHF6, UGT1A7, KLRC3, KTN1, RAB18, UGT1A10, RAB6A, UGT1A4, SCAMP1, ANXA5, STAR, UGT1A8,
UGT1A5, SYT3, DNAJC19, CHMP1A, EDF1, RD3, DDIT3, UGT1A3, RASGRP3, C4B, SYNE1, UGT1A9, PITPNA, B4GALNT2, KDSR, HSPA1A, STX8, RCN2, SERPINC1, PENK, PFN1, FGD1, TOMM7, KLC3, HPCA,
RAB13, SLC15A3, FAF2, SLC33A1, RAB20, MLPH, TALDO1, ANXA6, EPHX1, TEKT1, CD1B, RIGI, RCN3, DOLK, LYZ, MBTPS1, HACL1, TLR2, DNAJC7, CALN1, CRK, GM2A, PPAN, PLAT, RALB,
HYAL1, GUCA1B, DBI, DOK2, OCA2, NEU2, GAA, IRAG2, ATP8A2, LAMP3, COA8, ERGIC2, BLOC1S6, CARD17P, SNF8, MFN1, ANXA8, TECR, GDI2, SLC38A4, ROM1, HLA-E, HSPA9, KCNK6, FCGR2A,
AGXT, ADGRL4, GADD45A, GSAP, DERL3, SEC14L2, PRNP, GAB1, GPR137B, NAGK, ERN1, ABCC3, HLA-DQB1, MAFB, SRI, DDX1, P4HTM, STX5, LAMP5, SERPINA4, GCNT2, SYNE3, REEP5, PRDX2, TRAPPC10,
CHMP4C, VPS37A, CBL, HTR6, VPS37C, TOLLIP, NTSR1, CCZ1B, CCZ1, INPP5J, CLCN1, RAMP1, PLEKHM2, RPS13, SMPX, CABIN1, RPL23, RPL28, SHC2, ALLC, OCRL, KMO, STX2, TECPR1, BAIAP2L1,
RGS9, PLG, PROS1, RGS9BP, HPR, DNASE2, MTMR3, TNNT3, ADGRL1, HK2, ATG101, SHD, RNF19A, INSIG1, CPB1, RNF13, SLC28A3, PEX7, DIABLO, KRT83, TAP1, ERP27, MLST8, VPS72, APEH,
ENTPD8, ICA1, TEX2, GPX3, NRBF2, H6PD, BCL2, ARRB1, CYB561A3, SLC36A1, GDAP1, UGT2B28, EDA, PRKRA, S100A1, BNIP3, BBS5, SRP9P1, SRP9, PDC, RRAGD, SYT6, CD274, CYB5B, RAF1,
LMBR1L, RAB43, SLC29A3, ATG4D, BAG3, GET4, REG1A, GORASP2, NTS, BTK, SYNJ2BP, VCPIP1, INSIG2, TNFSF10, UBE2S, VEZT, MYO1B, SEC11A, RNF5, CD80, WHAMM, VPS11, PKD2, PAH, SLC6A16,
PPARA, EFS, UGT2B7, DOK5, POLR3GL, IFT20, MYO5A, KPNA4, MAVS, TP53INP1, POMC, TYRO3, ALG1, SLC6A9, STAMBP, PKM, ATP6V0B, ACHE, SEL1L, GABARAPL1, FCF1, AIFM1, VPS37B, B4GALNT1, PIGL,
TOB1, CEP290, F2, USO1, DNAJB9, GK, NME4, SIL1, JPH2, REEP1, RAB33A, ATP6V0A2, TRAPPC9, MT2A, NRM, ACAA1, PSMC3, BBS12, LPIN3, PLS1, OPCML, ERH, SH2D3A, SLC6A13, BAAT,
MRPS7, PSMA1, GOLPH3L, SOS2, ENTPD3, SZRD1, ALDOC, ATG9A, LGALS8, HSPB8, ALDOB, NPLOC4, IFT52, ATG16L2, USF2, NME3, RAB28, SLC6A12, REG3A, CABP5, MVP, PLEKHA3, SRP14, RAP1GAP, TFDP1,
ULK2, NEXN, RTN4, PRPH2, GLUL, NEU3, HCK, IRF3, KRT84, PITPNM1, ENDOG, ATP6V0C, ARFGAP1, ABCC10, HMGCR, UBAP1, TCIRG1, LHPP, B9D1, SLC6A14, SYBU, EMD, GNB5, RER1, UNC119B,
DOK4, ARL13B, ATG4C, EXT2, TRAPPC3, SRA1, DPEP1, TOMM22, NET1, ATG2A, PMEL, MTM1, RPTOR, ATP13A1, ARL6, SYT7, TAMALIN, SLC6A18, BCL2L11, SCARF1, CALU, STIM1, PIGR, GNAZ, SMO,
BBS7, TCTN1, SLC35A3, ALG14, PDZD8, RAC3, INTS1, INMT, DNM3, TPD52, RAC1, PHB2, UGT1A1, KCNQ1, INPP5B, CTSE, HPS1, TICAM1, MCHR1, TCTA, TBC1D17, CPT1A, MREG, PIGT, MITD1,
TBC1D32, MARCHF5, PLA2G4D, CAPN7, RUBCN, KIF25, BRI3BP, TMEM231, EDEM2, PLIN2, ASB14, VKORC1, CHPF, ERO1A, ATG2B, GPLD1, CEP55, UNC119, HSPE1, GPAA1, FSD1, MACF1, SCGB1D1, TIMM50, EXOC5,
SLC27A4, HTRA2, CHMP7, CC2D2A, UGT1A6, NEDD9, TRPV4, CDC42EP4, SERPINB1, RHOT1, PLSCR3, PAPSS1, LTC4S, TH, NSDHL, SPCS1, IDUA, KCNA6, CHGB, ARL6IP5, POR, CLEC16A, B3GALT4, NTM, SLC35A1,
XBP1, YME1L1, DOK1, MAP9, PNPLA2, RILPL1, SSTR3, RAPGEF3, PTPN1, BAG1, EIF2AK3, SLC15A4, GJA4, DNAH3, RNF19B, NOXA1, USP5, CYP2B6, PPIF, TPP1, GCG, TCTN2, LEMD3, DST, UCHL3,
SLC17A7, SCAMP2, ERLIN2, S100B, STXBP3, MTX1, SCG2, STOM, TRIM32, TPCN2, MT3, DPM1, BRWD1, CBR1, SELENOK, PHF20, FCN1, STAM2, B2M, GPAM, MTMR14, PISD, PTPN23, RAMP3, ATN1,
SLC30A10, CCDC62, EZR, WWP1, CLSTN1, ALOX5, CDK5R1, PPIA, APAF1, SUOX, MTX2, TBC1D15, RAB22A, ATL1, PURB, ANO2, SLN, PMP2, DPM3, NPS, BICD2, PIP4K2A, PRKD2, PICALM, DVL2,
RNF139, OPTN, TMBIM6, RNASEH2A, SPINT1, MOCOS, HSD11B1, CRAT, BBS1, NOXO1, ARL3, RBSN, CAND1, S100A5, SERPINB8, UGGT1, ATP2C1, MAN2A2, ARV1, ATP7A, CGB5, CGB7, TMEM109, MERTK, PCLO,
SNX10, SELENBP1, BBS10, WNK1, DYSF, SPAST, CGB3, UGDH, RAB26, HHAT, CGB8, NEUROG1, RABEP2, BPI, PLCZ1, TRAPPC8, ORAI1, NDN, GLIPR2, SKAP2, RPL19, NDFIP1, GET1, PIKFYVE, ACBD3,
SCYL2, SLC29A2, GRK1, G6PD, CLN5, HLA-DRB1, USH2A, ST8SIA2, CKB, ABCA4, EXO1, USP8, MCHR2, RILPL2, GOLGB1, PDE4B, GGA2, ICMT, TFIP11, NUP153, USP30, GYPE, SNX18, ACAP1, CISD2,
RICTOR, HSPBP1, AANAT, IMMT, MTCH2, UGCG, VPS26B, IFT122, ELANE, CREB3L3, OSGEP, VIPAS39, RNPEP, NEDD4L, TUSC3, MRAS, KIF5C, SDF2, GBF1, TLR9, SLC29A4, GIMAP5, ACAP2, NVL, PKD1,
PGAM1, DMRT1, DYNC2I2, NBEA, HSP90B1, RHOQ, STIP1, DHRS2, BCHE, SCOC, ESYT2, BROX, HPD, EHD3, STING1, HTR7, CPT2, SEC23B, NPEPPS, MTARC1, STK38L, TOMM70, MYO7A, COG5, PRL,
SEPTIN2, TMEM216, GPAT2, PAM, TXNDC12, RAB11B, TPP2, B4GALT6, MAP4K3, ACAA2, MRS2, APLF, TBCE, FKBP1A, CYBB, IFITM3, PTGES2, PSIP1, CC2D1B, ETFA, GLG1, TSPAN9, CHKB, HRAS, SFTPC,
BBS4, MTCH1, SLC29A1, RP2, GCA, ENTPD5, PRKD3, CPT1C, PLEKHF1, MGAT5, BBS9, GCDH, CTSA, NAGLU, AP5Z1, DRD4, SSH1, HERPUD1, SNX4, ABCG4, WASHC5, CYP1A2, LMTK2, SNX6, B3GNT3,
UPF3B, CTSC, PUS3, COG1, ANKFY1, OPA1, LAP3, HADH, TARP, MMD, FYB1, NPR2, GDA, ALG13, PARL, DAPK1, MALT1, EVC2, MTARC2, PLA2G4C, HAND2, HEPACAM, C11orf24, TLR3, SLC16A1,
CEP131, ARL13A, ALOX5AP, AP4S1, SLC26A2, LMNA, GOLM1, KLK15, REPS2, ERLEC1, B4GALT3, B4GALT2, TM7SF2, QTRT2, TUBA1A, ALS2, HYDIN, FGF7, TIMM10, PINK1, ODAPH, SIAH3, KLRB1, F3, EHD1,
YBX2, DNAH9, ARPC2, ARRDC4, TPR, FGD6, VPS33A, TOMM34, ANKS3, RYR2, TRAPPC2, SDHB, MIP, SLC30A8, PLPP6, SLC35D1, TAP2, ERI1, TOMM40L, ENTPD2, ST3GAL5, IFT140, RPL3, FLCN, STYX,
CKMT1B, SLC16A7, AMBRA1, DOLPP1, CYP2U1, ISYNA1, SCD, RAB24, MLXIP, APPL2, SLC66A1, XDH, MYO1A, RNF170, B4GALT5, IFT46, CC2D1A, DNAJB1, GAL3ST1, BNIP1, YWHAZ, ITCH, SPTBN2, PI4K2A, RNF126,
VPS26A, FBXO44, CCDC33, FRYL, CHKA, HLA-DMA, LRSAM1, AKAP1, NPHP3, HACD2, SELENOS, SGMS1, TMEM50B, SLC51A, EVC, EPCAM, RHBDD2, SHH, POFUT3, FDFT1, KCNA1, SPTLC2, ARRDC1, ABHD12B, UHMK1,
PTPRN, MUC16, BSCL2, TTPA, RAB11FIP4, SLC6A20, ZNRF4, ABCB6, SLC6A17, RNF6, YOD1, MRPL47, PPP2R5E, PPP3R2, OS9, RALGDS, SLCO2A1, FILIP1, ATG10, WASHC1, TMEM67, POFUT4, JPH1, SLC6A15, PLEKHB2,
DNAJC11, ATG13, PLS3, TRIM37, AUP1, SLC6A11, ALS2CL, CD81, THBS3, TTC8, RNF185, CBLIF, ARMCX3, IGKV3-20, SRP68
